Organism: Candida tropicalis MYA-3404
Source: Gene Ontology annotations
Aspect: molecular function
Evidence codes: IEA electronic annotation

Genes annotated directly (2):
- LPT1 (lysophospholipid acyltransferase): enables, IEA
- SLC1: enables, IEA

GO term: 1-acylglycerol-3-phosphate O-acyltransferase activity
Catalysis of the reaction: acyl-CoA + 1-acyl-sn-glycerol-3-phosphate = CoA + 1,2-diacyl-sn-glycerol-3-phosphate.
Identifier: GO:0003841
Synonyms: 1-acyl-sn-glycerol-3-phosphate acyltransferase activity; lysophosphatidate acyltransferase activity
Parent terms: is a acylglycerol O-acyltransferase activity; is a lysophosphatidic acid acyltransferase activity
